Organism: Homo sapiens
Source: Enrichr library Rare Diseases AutoRIF Gene Lists
Set type: genes associated with a disease
Resource: https://amp.pharm.mssm.edu/geneshot/

Genes (81):
POMC, SELL, TXN, BAD, KIN, CPD, CYP3A4, TNF, HADHA, CA2, SIRT3, C5, ARC, PALM, CHIA, DLD, TG, TGFB1, RHOD, ERAS, DDT, NSF, MAK, ECD, NUCLEOLIN,
IRF3, AIDA, HSD17B10, SLC2A1, CRP, ACAD9, ACAT1, C2, SRC, TMEM70, ITCH, SCD, ATP5PF, HADHB, SLC25A15, PSD, CFP, ABO, CYP3A5, C3, HP, MGA, ALB, TERT, NOS2,
MAL, PRKN, FH, CIT, TOX, TXNIP, TBP, LPL, EIF2AK3, MARCO, C6, F3, FABP7, CPT2, FABP1, TLE5, SLC22A5, ACADM, MBP, ECHS1, ACADS, ABR, SRI, POLE, MCC,
OTC, GPT, DPYD, SP1, LIF, ACADVL

Gene list: Reye syndrome
